Set: DNA catabolic process, exonucleolytic (GO:0000738)
Species: Caenorhabditis elegans
Database: WormEnrichr library Coexpression Predicted GO Biological Process 2018
Set type: genes predicted for the term from their co-expression with genes already linked to it

Genes (97):
acl-3, agt-1, air-1, apc-10, ari-1.4, asfl-1, atx-3, B0336.13, C16A11.2, cas-2, cec-10, cec-7, chl-1, com-1, crn-1, cyb-2.1, cyb-2.2, cyn-9, dscc-1, dvc-1, dxbp-1, eri-3, exo-3, F29A7.6, F35H10.5,
fbf-1, fem-3, gld-3, gna-2, gpd-1, gphr-1, gtf-2H4, hda-10, hmg-12, hop-1, inx-14, inx-22, ipla-3, K07E8.7, lin-52, mcm-10, mcrs-1, meg-1, meg-2, meg-4, mes-1, mex-5, mex-6, mig-5, mre-11,
mxl-2, nfyc-1, npp-16, nse-1, nxf-2, ooc-3, orc-1, pash-1, pgap-1, pie-1, pmlr-1, polh-1, popl-4, pos-1, psf-2, puf-6, pzf-1, R02D3.8, rad-51, rde-4, rnf-113, rsp-5, shq-1, sip-1, slx-1,
smg-8, smgl-2, snpc-1.1, snpc-1.2, spn-4, spr-2, such-1, sun-1, swah-1, syx-4, T09F3.5, T12C9.7, taf-6.1, tbp-1, tdpt-1, tipn-1, top-3A, wbp-11, Y49F6B.9, zif-1, zipt-7.1, ZK632.12
